# HOXB4 (homeobox B4)

Organism: Homo sapiens
Source: ChEA3 tissue library, cervix
Content: genes co-expressed with the factor in samples of this tissue

Co-expressed genes (300):
AC027612.6, RP11-146E13.5, MOCS1, TBC1D14, CYP4F22, HOXB2, KCNJ4, ENHO, RGS5, AC090774.2, TP53TG3, MFAP3L, NOS2, TP53TG3D, RP11-344E13.1, ZNF608, ETNK2, PRICKLE1, TSPAN33, ERICH3, AC244489.1, TMEM191A, TNNI3K, CH17-13I23.3, RP11-204M4.2,
MALL, CTNNBIP1, GJB4, SBSN, FREM1, CSNK2A3, RP11-453E17.3, HOXB3, SELENON, ERICH2, AC093724.2, ADGRF5, CD27, ZFP90, UGT2B7, TPBGL, MYADM, NT5C1B, THBS4, TUBBP5, SPTLC1P1, IGKV2-30, SMIM10L2A, RP11-478C6.2, SAA1,
RP11-1223D19.2, IGKV2D-28, ERICH6, P2RY1, CYP4F25P, FAM90A1, TPTE2P1, RAB6C-AS1, NRXN2, ZNF137P, IGKV1-6, SNRPCP3, PTCHD3P1, TMEM191B, PRSS3, RPSAP41, RP13-726E6.2, RASA4DP, CFAP47, ADIRF, ADAMTS19, RP11-17M15.2, RP11-611L7.2, TEX21P, NPIPA8,
CTD-2666L21.1, NRG2, AC092835.2, NKD1, RP13-33H18.1, UNC119B, IGKC, ERLEC1P1, CCL14, RP11-475I24.9, LCE3D, YTHDF3, ATP6V0E2, AF011889.5, UBE2Q2P16, FAM90A26, TDH, RHOXF1P1, TMEM132C, DES, CILP, SEC16B, ACTG2, ALDH3B2, REP15,
PCGF3, RP11-266K4.1, KRT2, HSD3BP5, RP11-1277A3.2, RP11-262H14.11, CA3, CDR1, PI16, ADAD2, RFLNA, IGKJ3, RP11-236F9.2, DSG1, RTL1, PRAC2, PRICKLE2, RP11-553K23.2, ADH1A, AL365273.1, RP11-81A22.5, TSSK1B, FXYD6, LINC03124, STAB2,
TMC3, MUC3A, CSPG4P11, AC098826.5, KRTDAP, FIGNL2, IQUB, RP11-844P9.2, MUCL3, KRT1, FOXD3, RP11-206L10.8, FAM90A2P, HNRNPA1P62, ZCCHC18, ADH1C, RP11-182J1.14, SMAD1, NUS1P2, CRNN, AC213203.1, RP11-369J21.13, FAM91A3P, SMURF2P1, GUCY2C,
TBC1D26, FAM187B2P, MYL9, MRPS31P4, DEFB109D, MIPEPP3, IDSP1, SYT14P1, SALL2, CFAP99, IGF2, BRWD1P2, ZCCHC12, SPDYE18, IGKJ1, SIGLEC6, AC010547.9, AC096579.13, SAA2-SAA4, NRXN1, FAM3D, SSPOP, PGR, RP11-141C7.2, CSPG4P5,
RP11-690I21.3, DEFB109A, RP11-15B24.3, CCL27, CALML3, AP002884.2, ULK4P3, BMS1P21, MYCN, XKR7, PFN1P6, KRTAP5-2, RP11-848P1.9, FAM86FP, RP11-123K3.4, CKS1BP7, RP11-211N8.3, MTTP, ACSM1, RP11-301M17.1, LMOD1, IGKJ2, HMGN2P15, IGSF22, FOXS1,
RP11-74M13.5, SHISA6, LMCD1, ANTXRLP1, H3-7, HMGN2P35, PKHD1L1, RAB44, MUC22, ACR, UBE2Q2P6, CLDN34, NTF3, RP11-574E24.3, TMEM61, TRIM26BP, ZNF727, RP11-522B15.6, PRSS51, TRGV1, RSU1P3, MGAM2, AC055876.1, CADM3, SIGLEC17P,
ACOT6, CCDC179, MRPL35P3, GPR146, LDC1P, GLUD2, OR2A1, WEE2, UGT2A3, OR52V1P, PGBD4P3, IGKJ4, FAM238A, GPAA1P1, PRSS2, RP11-113C12.4, PNOC, AC131097.4, LINC02572, RIMBP2, INPP5A, RP11-73B2.6, CEACAM20, PLAC9, RP11-231C14.6,
PFN1P4, HCG22, PARP4P3, ZNF705A, RNF186, UBE2L4, PGAM2, H3P4, AC007875.2, AC090958.5, CYP4F24P, REG3A, ST6GALNAC6, GRIFIN, AC023908.1, DUXAP8, LINC02881, AC130709.1, MYBPC1, RP11-303G3.6, CTD-2285G11.1, RP11-885B4.2, RP11-65B7.2, PFN1P3, OR7E101P,
ACSM5P1, DEFB109B, TRBV27, STARD5, RP11-613H2.1, RP11-89K11.1, RP11-404P21.9, IGHE, APOD, AC016582.2, OR5BT1P, ITLN2, FXYD6-FXYD2, ZNF729, MRPL42P4, PTP4A1P6, RP11-382B18.5, GCSHP3, AC005779.2, IFITM4P, RP11-433C9.3, DPYS, PPP1R2P2, RP11-166N6.3, HSFY2
